Organism: Mus musculus
Source: Mouse Genome Informatics, Mammalian Phenotype annotations of single-gene genotypes

Genes whose perturbation gives this phenotype (2):
- b2b1297Clo: b2b1297Clo/b2b1297Clo
- Foxm1 (forkhead box M1): Foxm1<tm1.1Rhc>/Foxm1<tm1.1Rhc> PMID:17366632

Further genes annotated to more specific terms (27):
- Ackr3 (atypical chemokine receptor 3)
- Actn2 (actinin alpha 2)
- Adam17 (a disintegrin and metallopeptidase domain 17)
- Adam19 (ADAM metallopeptidase domain 19)
- Adamts19 (ADAM metallopeptidase with thrombospondin type 1 motif 19)
- Cxcr4 (C-X-C motif chemokine receptor 4)
- Cybb (cytochrome b-245, beta polypeptide)
- Cyp26b1 (cytochrome P450, family 26, subfamily b, polypeptide 1)
- Dchs1 (dachsous cadherin related 1)
- Dock1 (dedicator of cytokinesis 1)
- Efna1 (ephrin A1)
- Efnb2 (ephrin B2)
- Egr2 (early growth response 2)
- Foxc1 (forkhead box C1)
- Gata4 (GATA binding protein 4)
- Hey2 (hairy/enhancer-of-split related with YRPW motif 2)
- Idua (iduronidase, alpha-L)
- Klf3 (Kruppel-like transcription factor 3 (basic))
- Nkx2-5 (NK2 homeobox 5)
- Notch1 (notch 1)
- Ntf3 (neurotrophin 3)
- Rbpj (recombination signal binding protein for immunoglobulin kappa J region)
- Sos1 (SOS Ras/Rac guanine nucleotide exchange factor 1)
- Tgfb2 (transforming growth factor, beta 2)
- Tnf (tumor necrosis factor)
- Vgll4 (vestigial like family member 4)
- Xlch

Phenotype: thick heart valve cusps
an increase in the heart cusp wall thickness
Identifier: MP:0011648
Synonyms: thick heart valve leaflets; thickened heart valve cusps; thickened heart valve leaflets
Parent terms: is a abnormal heart valve morphology
Child terms with annotated genes: thick aortic valve cusps (21); thick pulmonary valve cusps (10); thick mitral valve cusps (9); thick tricuspid valve cusps (1)
